# Spondyloepimetaphyseal dysplasia congenita, Strudwick type

Organism: Homo sapiens
Source: Orphanet rare diseases and associated genes

A rare spondyloepimetaphyseal dysplasia characterized by disproportionate short stature from birth, with shortened limbs and other skeletal abnormalities, including lordosis, kyphoscoliosis, flattened vertebrae, coxa vara, and abnormal epiphyses and metaphyses evident within the first year of life. The presence of metaphyseal dysplasia differentiates this condition from spondyloepiphyseal dysplasia congenita (SEDC). Ocular abnormalities, such as myopia, are frequently associated. Characteristic facial features include hypertelorism, a flat facial profile, and the Pierre Robin sequence. An increased risk of cervical (atlantoaxial) instability due to delayed ossification of the odontoid process has also been reported in some patients.

Associated genes (1):
- COL2A1 (collagen type II alpha 1 chain): disease-causing germline mutation(s), PMID:7550321

Identifier: ORPHA:93346
Parent terms: is a Spondyloepiphyseal dysplasia and spondyloepimetaphyseal dysplasia; is a Type 2 collagen-related bone disorder
